negative regulation of intracellular protein transport (GO:0090317)
Drosophila melanogaster, FlyEnrichr library GO Biological Process GeneRIF

Set type: genes linked to the term through PubMed papers that mention both

Genes (23):
- Act88F (Actin 88F)
- Apc2 (Adenomatous polyposis coli 2)
- Calx (Na/Ca-exchange protein)
- Cf2 (Chorion factor 2)
- dx (deltex)
- Egfr (Epidermal growth factor receptor)
- et (eye transformer)
- fuss (fussel)
- hh (hedgehog)
- hook (hook)
- Hrs (Hepatocyte growth factor regulated tyrosine kinase substrate)
- IKKepsilon (I-kappaB kinase epsilon)
- Khc (Kinesin heavy chain)
- Lis-1 (Lissencephaly-1)
- N (Notch)
- Osi21 (Osiris 21)
- pav (pavarotti)
- Pvr (PDGF- and VEGF-receptor related)
- Rab11 (Rab11)
- shg (shotgun)
- shrb (shrub)
- Tao (Tao)
- tim (timeless)
